response to yeast (GO:0001878)
Mus musculus, miEAA, GO Annotations indirect mature

microRNAs (29):
- mmu-miR-124-3p
- mmu-miR-17-5p
- mmu-miR-466i-3p
- mmu-miR-16-5p
- mmu-miR-224-5p
- mmu-miR-698-3p
- mmu-miR-466m-5p
- mmu-miR-342-3p
- mmu-miR-448-3p
- mmu-miR-33-5p
- mmu-miR-15a-5p
- mmu-miR-200b-3p
- mmu-miR-323-5p
- mmu-miR-466h-5p
- mmu-miR-466d-5p
- mmu-miR-466n-5p
- mmu-miR-106a-5p
- mmu-miR-466i-5p
- mmu-miR-669m-5p
- mmu-miR-541-5p
- mmu-miR-466k
- mmu-miR-135a-5p
- mmu-miR-466j
- mmu-miR-362-3p
- mmu-miR-20a-5p
- mmu-miR-329-3p
- mmu-miR-466l-5p
- mmu-miR-669g
- mmu-miR-1188-5p
